Organism: Sus scrofa
Source: Gene Ontology annotations
Aspect: biological process
Evidence codes: IBA biological aspect of ancestor; IEA electronic annotation

Genes annotated directly (4):
- MAP3K15 (mitogen-activated protein kinase kinase kinase 15): involved in, IBA
- MAP3K4 (mitogen-activated protein kinase kinase kinase 4): involved in, IBA
- MAP3K5 (mitogen-activated protein kinase kinase kinase 5): involved in, IBA; IEA
- MAP3K6 (mitogen-activated protein kinase kinase kinase 6): involved in, IBA

Genes annotated directly: involved in, IEA (4):
- MAP3K20 (mitogen-activated protein kinase kinase kinase 20)
- MAPK14 (mitogen-activated protein kinase 14)
- MAP2K3 (mitogen-activated protein kinase kinase 3)
- ATF2 (activating transcription factor 2)

GO term: p38MAPK cascade
A MAPK cascade containing at least the p38MAPK (MAPK14) MAP kinase, or Hog1 in yeast. It starts with the activation of a MAP3K, and the consecutive activation of a MPK2K and of p38MAPK. The cascade can also contain an additional tier: the upstream MAP4K. The kinases in each tier phosphorylate and activate the kinases in the downstream tier. The p38MAPK cascade is activated by stress signals, including hyperosmolarity, as well as by G protein-coupled receptors, growth factors, and cytokines, and results in cellular responses such as cell proliferation, cell differentiation, apoptosis and inflammation.
Identifier: GO:0038066
Synonyms: p38 cascade; p38 MAPK cascade
Parent terms: is a MAPK cascade
